Organism: Macaca mulatta
Source: Gene Ontology annotations
Aspect: biological process
Evidence codes: IEA electronic annotation

Genes annotated directly (1):
- DBR1 (debranching RNA lariats 1): involved in, IEA

GO term: RNA fragment catabolic process
The chemical reactions and pathways resulting in the breakdown of a fragment of RNA, such as excised introns or sequences removed from ribosomal RNA during processing.
Identifier: GO:0000292
Synonyms: RNA fragment breakdown; RNA fragment catabolism; RNA fragment degradation
Parent terms: is a RNA catabolic process
